Compound: PD085142
Species: Homo sapiens
Database: Probes & Drugs

Targets (4):
- BCL2L2 (BCL2 like 2): biochemical pActivity 7.21
- BCL2 (BCL2 apoptosis regulator): biochemical pActivity 5.36
- BCL2L1 (BCL2 like 1): biochemical pActivity 9.0
- MCL1 (MCL1 apoptosis regulator, BCL2 family member): biochemical pActivity 4.84
